GO term: glyoxylate catabolic process
Species: Dictyostelium discoideum
Database: Gene Ontology annotations
Description: The chemical reactions and pathways resulting in the breakdown of glyoxylate, the anion of glyoxylic acid, HOC-COOH.
Identifier: GO:0009436
Synonyms: glyoxylate breakdown; glyoxylate catabolism; glyoxylate degradation
Parent terms: is a aldehyde catabolic process; is a glyoxylate metabolic process; is a monocarboxylic acid catabolic process
Aspect: biological process
Evidence codes: IBA biological aspect of ancestor

Genes annotated directly (1):
- agxt (alanine-glyoxylate aminotransferase): involved in, IBA
